Organism: Pseudomonas aeruginosa PAO1
Source: Gene Ontology annotations
Aspect: molecular function
Evidence codes: IEA electronic annotation

Genes annotated directly (1):
- dapB (4-hydroxy-tetrahydrodipicolinate reductase): enables, IEA

Further genes annotated to more specific terms (4):
- fdnG (formate dehydrogenase-O major subunit)
- fdnI (nitrate-inducible formate dehydrogenase subunit gamma)
- PA5181 (oxidoreductase)
- xdhA (xanthine dehydrogenase)

GO term: oxidoreductase activity, acting on CH or CH2 groups, NAD or NADP as acceptor
Catalysis of an oxidation-reduction (redox) reaction in which a CH2 group acts as a hydrogen or electron donor and reduces NAD+ or NADP.
Identifier: GO:0016726
Parent terms: is a oxidoreductase activity, acting on CH or CH2 groups
Child terms with annotated genes: xanthine dehydrogenase activity (1); 4-hydroxy-tetrahydrodipicolinate reductase activity (1); formate dehydrogenase (NAD+) activity (3)
